# positive regulation of growth hormone secretion (GO:0060124)

Organism: Mus musculus
Source: miEAA, GO Annotations indirect mature

microRNAs (36):
mmu-miR-484, mmu-miR-384-5p, mmu-miR-494-3p, mmu-miR-3089-5p, mmu-miR-329-3p, mmu-miR-3106-5p, mmu-miR-3065-5p, mmu-miR-7b-5p, mmu-miR-1194, mmu-miR-30b-5p, mmu-miR-30d-5p, mmu-miR-503-5p, mmu-miR-425-5p, mmu-miR-297a-5p, mmu-miR-30e-5p, mmu-miR-1195, mmu-miR-3082-5p, mmu-miR-149-5p, mmu-miR-344e-3p, mmu-miR-340-5p, mmu-miR-24-3p, mmu-miR-324-3p, mmu-miR-362-3p, mmu-miR-5110, mmu-miR-342-3p,
mmu-miR-30c-5p, mmu-miR-30a-5p, mmu-miR-496a-3p, mmu-miR-546, mmu-miR-410-3p, mmu-miR-1224-5p, mmu-miR-667-3p, mmu-miR-377-3p, mmu-miR-1188-5p, mmu-miR-344d-3p, mmu-miR-1906
